Organism: Gallus gallus
Source: Gene Ontology annotations
Aspect: molecular function
Evidence codes: IEA electronic annotation; IPI physical interaction

Genes annotated directly (4):
- MYOD1 (myogenic differentiation 1): enables, IPI with TCF3 PMID:8035824; IEA
- MYF5 (myogenic factor 5): enables, IPI with TCF3 PMID:8035824; IEA
- MYF6 (myogenic factor 6): enables, IPI with TCF3 PMID:8035824; IEA
- MYOG (myogenin): enables, IPI with TCF3 PMID:8035824; IEA

Genes annotated directly: enables, IEA (14):
ISL1 NCAPG2 FHL2 TWIST1 ASCL1 BHLHE41 TCF12 A0A8V0XXN0 HAND1 IKZF4 TCF3 BHLHE40 ASCL2 SIRT1

Further genes annotated to more specific terms (3):
- KLF5 (Kruppel like factor 5)
- CREBBP (CREB binding protein)
- KDM1A (lysine demethylase 1A)

GO term: bHLH transcription factor binding
Binding to a basic Helix-Loop-Helix (bHLH) superfamily of transcription factors, important regulatory components in transcriptional networks of many developmental pathways.
Identifier: GO:0043425
Parent terms: is a DNA-binding transcription factor binding
Child terms with annotated genes: MRF binding (5)
